GO term: WICH complex
Species: Xenopus laevis
Database: Gene Ontology annotations
Description: An ISWI complex that contains an ATPase subunit of the ISWI family (specifically SNF2H in mammals, which contain two ISWI homologs) and WSTF (Williams Syndrome Transcription Factor). WICH plays roles in regulation of RNAP I and III transcription and in DNA replication and repair.
Identifier: GO:0090535
Parent terms: is a ISWI-type complex
Aspect: cellular component
Evidence codes: IEA electronic annotation

Genes annotated directly (2):
- baz1b.L (bromodomain adjacent to zinc finger domain 1B L homeolog): part of, IEA
- baz1b.S (bromodomain adjacent to zinc finger domain 1B S homeolog): part of, IEA
